# Genes with Mutations in Cancer-Associated Sustaining of Proliferative Signaling

Organism: Homo sapiens
Source: Enrichr library Elsevier Pathway Collection
Set type: genes taking part in a curated pathway
Resource: http://www.transgene.ru/disease-pathways/

Genes (112):
- FLT3 (fms related receptor tyrosine kinase 3)
- SMAD4 (SMAD family member 4)
- JAK3 (Janus kinase 3)
- BCL3 (BCL3 transcription coactivator)
- ZAP70 (zeta chain of T cell receptor associated protein kinase 70)
- MAP3K14 (mitogen-activated protein kinase kinase kinase 14)
- NOTCH2 (notch receptor 2)
- MYC (MYC proto-oncogene, bHLH transcription factor)
- ERBB4 (erb-b2 receptor tyrosine kinase 4)
- E2F3 (E2F transcription factor 3)
- PDGFRA (platelet derived growth factor receptor alpha)
- IKBKE (inhibitor of nuclear factor kappa B kinase subunit epsilon)
- E2F2 (E2F transcription factor 2)
- LYN (LYN proto-oncogene, Src family tyrosine kinase)
- ATM (ATM serine/threonine kinase)
- APH1A (aph-1A gamma-secretase subunit)
- JAK2 (Janus kinase 2)
- NCSTN (nicastrin)
- PLCG2 (phospholipase C gamma 2)
- LATS1 (large tumor suppressor kinase 1)
- BTK (Bruton tyrosine kinase)
- CTNNB1 (catenin beta 1)
- PLCG1 (phospholipase C gamma 1)
- JAK1 (Janus kinase 1)
- IKBKB (inhibitor of nuclear factor kappa B kinase subunit beta)
- AR (androgen receptor)
- EPHB2 (EPH receptor B2)
- EPHB4 (EPH receptor B4)
- STAT3 (signal transducer and activator of transcription 3)
- E2F1 (E2F transcription factor 1)
- GAB1 (GRB2 associated binding protein 1)
- GLI1 (GLI family zinc finger 1)
- AKT3 (AKT serine/threonine kinase 3)
- EGFR (epidermal growth factor receptor)
- NOTCH1 (notch receptor 1)
- CDK4 (cyclin dependent kinase 4)
- CHEK2 (checkpoint kinase 2)
- CDKN1A (cyclin dependent kinase inhibitor 1A)
- STAT5B (signal transducer and activator of transcription 5B)
- RBL2 (RB transcriptional corepressor like 2)
- AKT2 (AKT serine/threonine kinase 2)
- TGFBR2 (transforming growth factor beta receptor 2)
- TGFBR1 (transforming growth factor beta receptor 1)
- FGFR3 (fibroblast growth factor receptor 3)
- PIK3CA (phosphatidylinositol-4,5-bisphosphate 3-kinase catalytic subunit alpha)
- BRCA2 (BRCA2 DNA repair associated)
- CCNA2 (cyclin A2)
- DDR2 (discoidin domain receptor tyrosine kinase 2)
- SMO (smoothened, frizzled class receptor)
- KRAS (KRas proto-oncogene, GTPase)
- SMAD3 (SMAD family member 3)
- FGFR4 (fibroblast growth factor receptor 4)
- CHEK1 (checkpoint kinase 1)
- BIRC2 (baculoviral IAP repeat containing 2)
- TFDP1 (transcription factor Dp-1)
- CDKN1B (cyclin dependent kinase inhibitor 1B)
- KIT (KIT proto-oncogene, receptor tyrosine kinase)
- IRS2 (insulin receptor substrate 2)
- CREBBP (CREB binding lysine acetyltransferase)
- CD79A (CD79a molecule)
- LTBR (lymphotoxin beta receptor)
- FRS2 (fibroblast growth factor receptor substrate 2)
- HRAS (HRas proto-oncogene, GTPase)
- EPHA2 (EPH receptor A2)
- ATR (ATR checkpoint kinase)
- PDGFRB (platelet derived growth factor receptor beta)
- PIK3R1 (phosphoinositide-3-kinase regulatory subunit 1)
- ERBB3 (erb-b2 receptor tyrosine kinase 3)
- MDM2 (MDM2 proto-oncogene)
- CDKN1C (cyclin dependent kinase inhibitor 1C)
- BIRC3 (baculoviral IAP repeat containing 3)
- MYBL2 (MYB proto-oncogene like 2)
- ALK (ALK receptor tyrosine kinase)
- FBXW7 (F-box and WD repeat domain containing 7)
- CDKN2A (cyclin dependent kinase inhibitor 2A)
- BRAF (B-Raf proto-oncogene, serine/threonine kinase)
- CARD11 (caspase recruitment domain family member 11)
- CDK6 (cyclin dependent kinase 6)
- FGFR2 (fibroblast growth factor receptor 2)
- MET (MET proto-oncogene, receptor tyrosine kinase)
- TP53 (tumor protein p53)
- FGFR1 (fibroblast growth factor receptor 1)
- GLI2 (GLI family zinc finger 2)
- LATS2 (large tumor suppressor kinase 2)
- NRAS (NRAS proto-oncogene, GTPase)
- NOTCH3 (notch receptor 3)
- PTPN11 (protein tyrosine phosphatase non-receptor type 11)
- CD79B (CD79b molecule)
- EPHA3 (EPH receptor A3)
- CCNE1 (cyclin E1)
- NBN (nibrin)
- MYD88 (MYD88 innate immune signal transduction adaptor)
- GRB7 (growth factor receptor bound protein 7)
- TNFRSF14 (TNF receptor superfamily member 14)
- BRCA1 (BRCA1 DNA repair associated)
- CD40 (CD40 molecule)
- ERBB2 (erb-b2 receptor tyrosine kinase 2)
- NFKB2 (nuclear factor kappa B subunit 2)
- KLF6 (KLF transcription factor 6)
- TRAF3 (TNF receptor associated factor 3)
- RB1 (RB transcriptional corepressor 1)
- DDR1 (discoidin domain receptor tyrosine kinase 1)
- SYK (spleen associated tyrosine kinase)
- REL (REL proto-oncogene, NF-kB subunit)
- CCND1 (cyclin D1)
- MAML1 (mastermind like transcriptional coactivator 1)
- RET (ret proto-oncogene)
- AKT1 (AKT serine/threonine kinase 1)
- CDKN2B (cyclin dependent kinase inhibitor 2B)
- MAP2K1 (mitogen-activated protein kinase kinase 1)
- BCL10 (BCL10 immune signaling adaptor)
- CDKN2C (cyclin dependent kinase inhibitor 2C)
